Organism: Homo sapiens
Source: Harmonizome dataset DepMap CRISPR Gene Dependency
Set type: cell line
Association: gene-cell line associations by sensitivity of cell line to gene knockdown
Measurement: relative cell proliferation

Genes (190):
LTB, NADSYN1, ATP6V1G2, NCR3, NFKBIL1, DDAH2, MICA, LY6G5B, MPIG6B, LY6G6C, MICB, WASL, SLC44A4, SMAD3, GAL3ST3, CTTN, AGRP, PSMD5, PELI1, RNF114, RANBP10, RHNO1, FGF19, MSH5, HLA-C,
TNF, DTX2, LTA, CRIPT, APOM, ZNF674, CLCNKB, PCYOX1, BAG6, TNFAIP3, CDK13, VSX2, TAPT1, RAD50, EIPR1, TP63, MCPH1, DNAJC13, H2BC7, APEX2, SLC22A12, HSPA1L, GPANK1, GAB1, NBN,
UVRAG, PPME1, B3GNT3, SNX15, CIP2A, CD248, SPTLC2, BOD1L1, C6orf15, VPS4B, CTRC, AIF1, ATP6V0E1, OR7A5, COMMD4, HACL2, TIGD3, TDP2, C11orf68, CKAP2L, TRAF3, ESCO1, G6PD, CCL18, SDC3,
MALSU1, PAK2, SPTBN5, HLA-A, NEU1, ITGB1, QRICH2, TAGLN3, TMBIM6, TAC3, SHMT1, SHE, TGIF1, DNAJC2, FBXL18, GNB1, BCAR1, GAL, TYSND1, GUCA2A, SCAF4, JUNB, ITPKA, MYL6B, CTRB1,
NFU1, SSH3, UAP1, C19orf25, ABRAXAS1, C2CD4D, RNH1, MCOLN2, COG5, TRAPPC2L, DMRTB1, PMM2, EGFR, PDS5B, SLC30A9, XRCC1, COMP, SNAI2, FAM185A, GPR6, ZFP36L2, CYS1, GRB7, SKIC2, FBXO10,
SUCO, PCDHA1, CBX3, LST1, GTPBP10, MCCD1, PLA2G4F, PGLS, DDX28, ZW10, INTS13, ZNF236, PPP6R3, KRT6C, GADD45GIP1, GGNBP2, NSD1, MAEA, CNOT11, PQBP1, GNA11, HMGXB3, UGP2, CCL24, ZSCAN10,
TRIM50, MRGPRF, FADD, PGM3, MMADHC, NAALADL1, DNAJB6, RORC, CEPT1, STARD13, FIS1, ASH2L, TIPARP, CHRNB2, TTC14, CCDC93, GET4, LY6G5C, ERICH5, SLC22A25, C5orf34, ZNF20, FGF4, NCEH1, GTF3C6,
PCDHA10, NPC1, POLR3D, TRAPPC13, TRIM25, STK10, PGLYRP4, SLC22A17, CTSW, EDC4, CHD8, NUDT11, ST6GALNAC4, KEAP1, RAB1B

Gene set: UPCISCC074
Oral Cavity Squamous Cell Carcinoma cell line (Cancer Dependency Map)
Link: https://depmap.org/portal/cell_line/ACH-001694
